glycine N-methyltransferase activity
Gallus gallus, Gene Ontology annotations

Catalysis of the reaction: S-adenosyl-L-methionine + glycine = S-adenosyl-L-homocysteine + sarcosine.

Identifier: GO:0017174
Parent terms: is a N-methyltransferase activity; is a S-adenosylmethionine-dependent methyltransferase activity
Aspect: molecular function
Evidence codes: IBA biological aspect of ancestor; IEA electronic annotation

Genes annotated directly (1):
- GNMT (glycine N-methyltransferase): enables, IEA; IBA
